PMC9538974-JCB 202111137 TableS3.xlsx-AD16 EX527 Down Genes GO BP-Unnamed 78
Homo sapiens, Enrichr library Rummagene signatures

Study: PMC9538974
Set type: gene sets mined from supplementary tables of open-access papers
Resource: https://rummagene.com/

Labelled down (17):
PDE3B NLGN4X RASL11B NFATC2 TOB1 RBX1 PBLD DHRS11 NLGN4Y DECR1 DLAT MVD S1PR1 ADAMTS12 NGFR AOC3 GLI2
